# LS-180

Organism: Homo sapiens
Source: Harmonizome dataset Sanger Dependency Map Cancer Cell Line Proteomics
Set type: cell line
Association: gene-cell line associations by differential expression of genes across cell lines
Measurement: protein expression by mass spectrometry

cell line derived from Colorectal Carcinoma Tumour (Cell Model Passports, SIDM00680)

Higher abundance (99):
ABHD11, ACAA1, ACTR10, AGR2, AKAP1, ALDH1B1, ASB6, ATP1A3, ATP1B1, BCLAF1, BRINP1, C5orf24, CDK12, CENPB, COX19, CSTF2, CTDSP1, DDX51, DENND2A, DNTTIP2, DST, ECHDC2, ECHS1, ELAC2, EPCAM,
EPHA1, EPPK1, ETHE1, FXN, GATB, GATC, GCAT, GOSR1, GRSF1, HECTD1, HIBCH, HNRNPAB, HSPD1, IRAK1, ITGA6, LOC105371745, LOC105373961, LRP1, MARS2, MED11, MED9, METTL3, MISP, MLEC, MRPL14,
MRPL32, MRPL33, MRPL35, MRPL39, MRPL40, MRPL43, MRPL44, MRPS18A, MRPS26, MRPS28, MRPS31, MRPS6, MRPS9, MTERF3, MUC16, NDUFA7, NELL1, NME7, NOP14, NUP50, PDHX, PIGR, PMPCA, PMPCB, POLR2F,
RANBP2, RPL22L1, RREB1, RRP1B, RRP36, SIDT1, SLC12A2, SOX6, SPTAN1, SPTBN1, SRPK1, SRRM1, SURF6, TACC2, TCF25, TIMCC, TIMM13, TNS4, TRIT1, TSFM, TTC19, TTTY16, ZBTB7A, ZNF629

Lower abundance (98):
INPPL1, BLOC1S4, FAHD2A, ELL, MED24, EXT2, SSNA1, RAP2C, KRT2, PKLR, PI4K2A, AK5, USP37, DAAM1, CAMK1, ZNF148, TRMT2B, NHSL1, MARCKS, SKIC2, FBXO22, ZZZ3, MYO6, NADSYN1, NARS2,
TFIP11, KRT9, EIF2B4, AKAP8L, C12orf43, NCAPG, ING5, CFL2, MUC2, ASH2L, DLGAP4, BAG4, PVOP2, SRMS, ISG20L2, NBN, MLLT1, ATP2B4, BLVRA, TUBAL3, GIMAP7, GTF2E2, SH3PXD2B, MCDR3, MAP3K20,
MAOB, IGDCC4, SMYD3, RSRC2, POSTN, LGALS8, PXK, MIER1, RAPGEF2, CDK5RAP1, TSLIG1, MESTP1, POMK, ERCC6L, KATNA1, SKA3, LAGE3, HEPH, PRKAA1, KANSL3, GEMIN6, RAD50, GDI1, ACTR1A, ATP11A,
PGM1, SLC25A29, CAP2, ZC3HC1, UPF2, TP53RK, SLC6A3, GULP1, JMY, GALNT7, PSME4, UBE2C, TRMT1L, OR4A7P, TMEM209, GLYCTK, FAM114A2, DCAKD, WBP4, MTCL1, MAFF, POM121C, CEP41

Link: https://cellmodelpassports.sanger.ac.uk/passports/SIDM00680
